Hip Contracture
Homo sapiens, Rat Genome Database disease ontology annotations

Permanent fixation of the hip in primary positions, with limited passive or active motion at the hip joint. Locomotion is difficult and pain is sometimes present when the hip is in motion. It may be caused by trauma, infection, or poliomyelitis. (From Current Medical Information & Technology, 5th ed)

Identifier: DOID:9001716
Synonyms: Hip Contractures
Parent terms: is a Contracture
Evidence codes: IAGP association of genotype and phenotype

Genes annotated directly (11):
- SYNE1 (spectrin repeat containing nuclear envelope protein 1): IAGP from ClinVar PMID:25741868
- SELENON (selenoprotein N): IAGP from ClinVar PMID:12192640; IAGP from ClinVar PMID:17576681; IAGP from ClinVar PMID:25741868
- TTN (titin): IAGP from ClinVar PMID:23861362
- COL1A2 (collagen type I alpha 2 chain): IAGP from ClinVar PMID:25741868
- GBE1 (1,4-alpha-glucan branching enzyme 1): IAGP from ClinVar PMID:25741868
- SNAPC4 (small nuclear RNA activating complex polypeptide 4): IAGP from ClinVar PMID:36965478
- TRPV4 (transient receptor potential cation channel subfamily V member 4): IAGP from ClinVar PMID:22675077
- SCN1A (sodium voltage-gated channel alpha subunit 1): IAGP from ClinVar PMID:30311386
- NALCN (sodium leak channel, non-selective): IAGP from ClinVar PMID:25741868
- MAP2K1 (mitogen-activated protein kinase kinase 1): IAGP from ClinVar PMID:25741868
- NSD2 (nuclear receptor binding SET domain protein 2): IAGP from ClinVar PMID:25741868
